# H-EMC-SS

Organism: Homo sapiens
Source: Harmonizome dataset GDSC Cell Line Gene Expression Profiles
Set type: cell line
Association: gene-cell line associations by differential expression of gene across cell lines
Measurement: gene expression by microarray

disease: chondrosarcoma (Cell Line Ontology, CLO_0003701)

High expression (292):
SLC9A6, FSHB, FZD4, SHOX, LIN7A, SYNE1, GPN1, MEOX2, PTPRB, KCNMB4, SEMA4F, CNNM2, GALR1, CDC40, UBA1, SGCG, EDNRA, SLC20A2, CNTN6, CA11, NPR1, HLCS, AGFG1, TBC1D8, CHST5,
SERPINB7, PLAGL1, MAN2A1, NEDD4, JMJD1C, HTATSF1, CDK19, GALNT4, ALDH7A1, PSPH, SPRED2, DNAJB14, STX12, CNN1, HYMAI, SLC4A7, PER2, RIPPLY3, ZCCHC8, REV3L, FBN2, NPR2, EPHA5, RAB11A, PAPPA,
IQCK, ZDHHC7, WIF1, CNOT2, ITGA10, ANGPT2, EBNA1BP2, RAPGEF2, DMD, PAK2, RASL10A, HDAC9, FGF9, KLHL4, FUT8, AMD1, NPAS2, DYNC1H1, FLRT2, CAB39L, OXR1, TMEM184C, PHACTR2, WDR19, ILKAP,
CHRNA1, KCNA4, BCL7C, CASP7, TRIO, SYNGR3, LIPG, PSG9, NFAT5, ZNF236, AQR, POU4F2, PIGZ, LIMS1, ATF2, GPRC5B, MPPED2, PCP4, WEE1, STARD13, SAMD4A, ARG2, ZNF222, ZMYM6, DIAPH2,
SIM2, IL13RA1, NT5C2, THOC5, MRPS30, DOK1, TGFBR2, ARHGAP17, HIVEP2, GGT5, RBFOX2, CDK16, TTYH1, NFU1, PPP1R12A, RFX7, SOX5, CCN2, SEC14L1, ANK2, LMCD1, CD164, ZYX, NR2F2, GNA14,
ZNF217, ITSN1, RFK, FGFR2, EZR, GSN, AIM2, SPHAR, MAX, NEK1, YTHDC2, ZNF189, HSPA9, LONP1, NEK7, NDP, GMNN, XPO1, SERPING1, MAD2L1BP, MACF1, SLC1A2, AKAP12, PI15, ADAMTS3,
MGLL, CTBS, TFPI, ABCA4, CLMN, POM121L9P, ZBTB10, SLC7A11, WWP2, LEMD3, MICOS10P1, MAGI1, CHN1, SIN3B, DENND5A, COL5A2, FGFR1, GRAMD2B, DAB2, FHL1, UAP1, CAMTA1, GLRX2, PLTP, CREBBP,
PSG6, HADHB, ISCU, IGF2R, ZMYM4, ACSBG2, TNFRSF10B, SAXO6, SALL2, TUBB6, MAOA, SLC27A6, ZNF274, CCDC68, H6PD, PAWR, CBR4, SLC7A10, SLC38A2, LRP10, ADGRL1, SERPINB10, YBX3, IGF2BP2, SERPINF1,
SHC1, RGS2, GNAI1, PRPSAP1, RAB4A, TNKS2, PPP1R9A, PDE4B, GPR20, LAMB1, STAU2, ATF6, TOX3, JAM2, SERPINB2, WASF1, ZBTB18, MTMR11, TNNT1, PSIP1, HDAC5, RSU1, SPAG9, BOK, TM2D3,
ZFX, KCND1, INE1, CDK4, SEPHS2, RGS7, CSTB, MAFF, DNAJA3, ERP29, GCNT1, UNC13A, EDN1, CDC42EP1, SLC17A5, RFX3, DSCAM, DNM3, HADHA, FNDC4, CD36, LINC00312, TAGLN, GALC, RTN4,
ULK2, TRANK1, INA, SLN, SSX2IP, MEG3, APIP, SLC8A2, CIDEA, MED13L, PRKAB1, KIF11, LGR4, SCAF8, PDGFRA, ACOT7, GPC3, NEBL, ESR1, PDHX, H2AC8, MRPL39, DDX3X, USO1, MRPS6,
CMAHP, RGS1, DUSP6, QPCTL, CD1D, NAPA, RRAGA, BACH2, PREPL, SELENOW, PDGFD, PRKD1, CECR7, EXOSC7, SPHK1, FABP4, SOX17

Low expression (472):
DKFZP586I1420, CCDC25, SMARCE1, LRCH1, BCAS3, AFF1, RNASEL, APOL6, CLIC4, NLRX1, TAGLN2, NAV2, PIH1D1, OLAH, NCALD, CDC42SE2, APOBEC3B, GLRX, AMPD3, CXCL12, SSTR2, FRMD4B, SIGIRR, NABP1, ARHGAP25,
MTMR8, CNR1, REPS2, SPDEF, HPGD, USP3, NAB1, MID1IP1, TMEM63A, ADORA1, ABHD4, GRIA2, CYP3A43, GABBR1, H1-6, DRD2, ARL4C, TMEM123, UTS2, IFNA13, MLLT3, SLC26A4, PTGDS, COX17, CD68,
IRS4, MYOT, FABP2, ACP2, ADGRG1, SGK1, DTX2, H4C1, SMS, PTPRK, CAV3, DOK5, DERL1, PSMB8, PIEZO2, PASK, PRSS50, YBX2, MCUB, PITX1, TM4SF5, ADAM28, TNFAIP8, MAP2, ITGA3,
SMARCB1, DSP, SLC5A1, PTK2B, LRRC32, CEP162, PLAAT2, CXCL8, COL4A1, NR5A2, FSHR, GALNT7, PRKCD, LAPTM5, MORN1, ANKS1B, SSTR4, CYTH1, LRRC61, SSPN, APOL3, GAL3ST4, AGPAT4, CHD4, FZD10,
THRA, CLSTN2, G6PC2, ZNHIT1, CASP4, IER3, CD47, MCC, MGC40069, ADAMTSL3, CCDC51, PSPN, SLC19A2, BTC, CACNA1E, S100A11, PDE3A, NDRG1, EPHA4, IL7, KIAA1614, DSC2, SERPINB13, RGS4, AFAP1,
ABCF3, RAB20, NOD1, NFKBIA, TDG, AKAP13, ABHD5, IMPDH1, HECA, KTN1, KLHDC8A, IL11, TAOK3, ZP4, ACF, ADRB2, IQCC, GRIK5, ENG, GPR12, RALGPS2, ART4, ADAM12, RNF32, GRAP,
ALDH1B1, CCL22, CD14, STAG3, TM4SF20, KIAA0485, FAM153A, NTHL1, IFI44, CELA3A, KCNJ6, MGAT4A, ATG4A, AR, MMP9, STX1A, PTPN13, CCND3, SOX1, PRKAB2, KCNS3, BOLA1, COL15A1, CCR8, TYR,
PTPRE, DENND4B, P2RY1, IL4R, STARD7, EHD4, PODNL1, F12, LOC400655, CLDN16, BATF3, RASAL2, TRMU, NXF3, RNF43, ANKRD1, CXCL6, ARHGAP28, NEUROD1, PLK3, GRM4, PRSS8, ECM2, ATXN1, NARF,
SRPX, MAP2K6, GP9, RCVRN, CXCL14, PTPN1, TUBA1C, ZAP70, APBA1, CCDC87, CLDN3, CCR2, ALDH8A1, CLIC3, TRAFD1, TNIK, KCNC4, TRIM38, DPH2, SLC16A8, HCLS1, COX6A1, AVPR1B, NMI, GABRA1,
RDH5, ENOX2, OR5I1, MC5R, COL21A1, SYT12, PELI1, YAF2, RGL2, CCND2, BANK1, TENT5A, LPAL2, S100B, ITGA2, PLSCR1, SERPINB1, CER1, OR1A1, NPY1R, CTNNAL1, TAPBPL, ZC4H2, SYCP1, PHOX2A,
MCF2L2, TBC1D1, JUP, FGL2, CAPG, SCG3, AGPS, TMEM131L, NR2E3, PPME1, PDLIM5, TREML2, TRPM2, CCKBR, PIGR, PRDM9, NSG2, SDC4, LGI2, SLC19A1, GPR37L1, PCYOX1L, TNFSF11, AQP9, PRKD3,
HDAC6, IGSF6, HPD, PGK2, THYN1, ST6GALNAC2, FBLN2, NSUN7, FZD6, NEDD4L, PSMC3IP, OPLAH, UGT2A3, PIK3CB, NUDT4, WRAP53, JAG1, IL18RAP, FBXL15, ATP8B3, IFNA5, GGH, ZNF132, ADRB3, ATP2A1,
TLR4, CORO7, IVNS1ABP, RBP3, KCNE5, DAXX, CNGA1, FAT2, HERC3, SLC16A3, FASTKD4, LY86, ITIH3, PRSS3P2, LONRF3, SSTR1, ALDOC, IRF6, IFT70A, HTN1, KCNF1, KANK3, SPOCK3, XK, SDHAP1,
TLE4, GLCE, BCO1, PLEK2, COL17A1, PIK3R3, LIPF, ASCL3, CA6, C6, MMRN1, DIPK1A, ST6GALNAC5, KANK1, SH2D3A, ZEB2, KLF13, GRM3, CDK2, CHST4, LYST, STARD8, DPEP2, ROPN1B, APEX2,
ABHD3, APOBEC3F, TRPS1, ECE2, LGALS3BP, CSRP1, MAPKAPK2, ATP10D, LRCH4, ATP5MC3, CXCR5, SRPK1, SP100, VIPR1, C1QB, TNNT3, ELMO3, TTR, MYB, LSAMP, GRB10, CTSC, SKIC2, DUSP7, NUDC,
MYL1, PRPS1L1, ASAH1, ADGRE5, INPP5F, GABRQ, ABCD2, CDH19, PSCA, IRF1, HDAC11, TMEM40, LIPE, G6PD, FUT6, OR7A5, RUNX1, SOX11, CKM, CCR9, STX3, EVI2A, TNF, NKX6-1, ZMYND10,
GALK2, NAGK, OR7A17, WNT11, SLC2A5, KLRF1, NLK, SIGLEC15, MAGEB1, BEST2, LRP1B, RABGGTA, MYBL2, DYNLT3, PRRX1, MYL11, LAMC2, TLX3, RNF125, NRP1, LOC650293, TM6SF2, PROP1, VNN3P, LIMA1,
PDE6A, A4GALT, PARP8, SULT1A2, CSF2, FMNL2, BAIAP2L2, DNMT3L, MAGEA4, FAM107A, CYP2A6, F13A1, YOD1, WFDC1, EPO, REN, ASPH, FOXN1, NXPE4, PPFIA4, TSPAN5, PHLDA2, TOX, TRAF4, STAT4,
MRPL23, FRY, FGF4, B3GALT4, P2RY2, TSPO2, OBP2A, ADH7, DGKB, GPNMB, RHOBTB3, HECW1, TSPAN14, S100A4, DEFA5, DYNC1I1, DGKE, GABRE, MAB21L2, SNAP25, LMO4, GALNT8
